Organism: Homo sapiens
Source: TargetScan Human 7.2
Method: predicted from conserved seed matches in 3' UTRs; 8mer sites are usually the strongest, then 7mer-m8 and 7mer-A1

Predicted targets whose best site is 7mer-a1 (54):
- AEBP2 (AE binding protein 2)
- ANKRD13C (ankyrin repeat domain 13C)
- ATXN1L (ataxin 1 like)
- AZIN1 (antizyme inhibitor 1)
- B4GALT1 (beta-1,4-galactosyltransferase 1)
- BPTF (bromodomain PHD finger transcription factor)
- CASZ1 (castor zinc finger 1)
- CCNT2 (cyclin T2)
- CISD3 (CDGSH iron sulfur domain 3)
- CREB1 (cAMP responsive element binding protein 1)
- DOCK11 (dedicator of cytokinesis 11)
- ENDOD1 (endonuclease domain containing 1)
- FAM76A (family with sequence similarity 76 member A)
- FUS (FUS DNA/RNA binding protein)
- GRAMD1B (GRAM domain containing 1B)
- GRM5 (glutamate metabotropic receptor 5)
- HCN4 (hyperpolarization activated cyclic nucleotide gated potassium channel 4)
- HS3ST3B1 (heparan sulfate-glucosamine 3-sulfotransferase 3B1)
- IPO7 (importin 7)
- ITGA8 (integrin subunit alpha 8)
- LSAMP (limbic system associated membrane protein)
- MIDEAS (mitotic deacetylase associated SANT domain protein)
- MSX1 (msh homeobox 1)
- NRXN3 (neurexin 3)
- NUDT4 (nudix hydrolase 4)
- PDE5A (phosphodiesterase 5A)
- PDGFA (platelet derived growth factor subunit A)
- PFDN4 (prefoldin subunit 4)
- PLPP3 (phospholipid phosphatase 3)
- PPP6C (protein phosphatase 6 catalytic subunit)
- PRICKLE1 (prickle planar cell polarity protein 1)
- PTPRB (protein tyrosine phosphatase receptor type B)
- PYGO1 (pygopus family PHD finger 1)
- RAB2A (RAB2A, member RAS oncogene family)
- RAP1GAP2 (RAP1 GTPase activating protein 2)
- RLIM (ring finger protein, LIM domain interacting)
- ROCK1 (Rho associated coiled-coil containing protein kinase 1)
- RYBP (RING1 and YY1 binding protein)
- SETD1B (SET domain containing 1B, histone lysine methyltransferase)
- SNX18 (sorting nexin 18)
- SORCS1 (sortilin related VPS10 domain containing receptor 1)
- SOX4 (SRY-box transcription factor 4)
- SP3 (Sp3 transcription factor)
- SREK1 (splicing regulatory glutamic acid and lysine rich protein 1)
- STON2 (stonin 2)
- TBC1D12 (TBC1 domain family member 12)
- TRERF1 (transcriptional regulating factor 1)
- UBA2 (ubiquitin like modifier activating enzyme 2)
- UBQLN2 (ubiquilin 2)
- USP1 (ubiquitin specific peptidase 1)
- VAPB (VAMP associated protein B and C)
- WBP4 (WW domain binding protein 4)
- WNT2B (Wnt family member 2B)
- ZNF423 (zinc finger protein 423)

Predicted targets whose best site is 7mer-m8 (94):
- MEIS2 (Meis homeobox 2)
- NFAT5 (nuclear factor of activated T cells 5)
- FBXW2 (F-box and WD repeat domain containing 2)
- MSL2 (MSL complex subunit 2)
- RORB (RAR related orphan receptor B)
- GMEB1 (glucocorticoid modulatory element binding protein 1)
- KLHL28 (kelch like family member 28)
- TOX (thymocyte selection associated high mobility group box)
- ERP44 (endoplasmic reticulum protein 44)
- FRMD3 (FERM domain containing 3)
- FKBP5 (FKBP prolyl isomerase 5)
- EMP2 (epithelial membrane protein 2)
- GAL3ST4 (galactose-3-O-sulfotransferase 4)
- ABCA1 (ATP binding cassette subfamily A member 1)
- SEC62 (SEC62 preprotein translocation factor)
- HIVEP3 (HIVEP zinc finger 3)
- NKX3-1 (NK3 homeobox 1)
- AMER2 (APC membrane recruitment protein 2)
- CREBBP (CREB binding lysine acetyltransferase)
- KLHL14 (kelch like family member 14)
- FAM170B (family with sequence similarity 170 member B)
- CDH11 (cadherin 11)
- GRK3 (G protein-coupled receptor kinase 3)
- RELCH (RAB11 binding and LisH domain, coiled-coil and HEAT repeat containing)
- NETO1 (neuropilin and tolloid like 1)
- SRGAP1 (SLIT-ROBO Rho GTPase activating protein 1)
- TP53RK (TP53 regulating kinase)
- AMFR (autocrine motility factor receptor)
- CENPP (centromere protein P)
- HOXB6 (homeobox B6)
- HNRNPK (heterogeneous nuclear ribonucleoprotein K)
- CNIH2 (cornichon family AMPA receptor auxiliary protein 2)
- CCDC178 (coiled-coil domain containing 178)
- HOXB7 (homeobox B7)
- C1RL (complement C1r subcomponent like)
- ERMP1 (endoplasmic reticulum metallopeptidase 1)
- LCOR (ligand dependent nuclear receptor corepressor)
- OTUD4 (OTU deubiquitinase 4)
- TMEM132C (transmembrane protein 132C)
- TLR10 (toll like receptor 10)
- NKX3-2 (NK3 homeobox 2)
- DOK6 (docking protein 6)
- TAFA1 (TAFA chemokine like family member 1)
- HERC3 (HECT and RLD domain containing E3 ubiquitin protein ligase 3)
- TAB2 (TGF-beta activated kinase 1 (MAP3K7) binding protein 2)
- ONECUT1 (one cut homeobox 1)
- OBI1 (ORC ubiquitin ligase 1)
- FLT3 (fms related receptor tyrosine kinase 3)
- STUM (stum, mechanosensory transduction mediator homolog)
- OPCML (opioid binding protein/cell adhesion molecule like)
- XKR6 (XK related 6)
- ADAM22 (ADAM metallopeptidase domain 22)
- PDE8B (phosphodiesterase 8B)
- PTPN4 (protein tyrosine phosphatase non-receptor type 4)
- IGSF9B (immunoglobulin superfamily member 9B)
- UBE2N (ubiquitin conjugating enzyme E2 N)
- ACSL1 (acyl-CoA synthetase long chain family member 1)
- ABLIM3 (actin binding LIM protein family member 3)
- EHF (ETS homologous factor)
- BLTP3B (bridge-like lipid transfer protein family member 3B)
- SHANK3 (SH3 and multiple ankyrin repeat domains 3)
- RIMS3 (regulating synaptic membrane exocytosis 3)
- ARNT (aryl hydrocarbon receptor nuclear translocator)
- SATB1 (SATB homeobox 1)
- EIF4E (eukaryotic translation initiation factor 4E)
- ZCCHC12 (zinc finger CCHC-type containing 12)
- WNT9A (Wnt family member 9A)
- AGO3 (argonaute RISC catalytic component 3)
- ANKFY1 (ankyrin repeat and FYVE domain containing 1)
- PHIP (PHIP subunit of CUL4-Ring ligase complex)
- MINAR1 (membrane integral NOTCH2 associated receptor 1)
- ROBO1 (roundabout guidance receptor 1)
- SLC44A1 (solute carrier family 44 member 1)
- KPNA2 (karyopherin subunit alpha 2)
- COL8A1 (collagen type VIII alpha 1 chain)
- TIAM1 (TIAM Rac1 associated GEF 1)
- CYRIA (CYFIP related Rac1 interactor A)
- SENP1 (SUMO specific peptidase 1)
- PLD1 (phospholipase D1)
- KDM5B (lysine demethylase 5B)
- TEFM (transcription elongation factor, mitochondrial)
- CBLN1 (cerebellin 1 precursor)
- HIVEP2 (HIVEP zinc finger 2)
- RARB (retinoic acid receptor beta)
- HACD2 (3-hydroxyacyl-CoA dehydratase 2)
- ADAMTSL1 (ADAMTS like 1)
- SLC4A8 (solute carrier family 4 member 8)
- RABGEF1 (RAB guanine nucleotide exchange factor 1)
- CNTN4 (contactin 4)
- CBX4 (chromobox 4)
- ELOA (elongin A)
- ING5 (inhibitor of growth family member 5)
- SMARCA1 (SNF2 related chromatin remodeling ATPase 1)
- CABLES1 (Cdk5 and Abl enzyme substrate 1)

Predicted targets whose best site is 8mer (121):
- PTPRD (protein tyrosine phosphatase receptor type D)
- ARFGEF1 (ARF guanine nucleotide exchange factor 1)
- UNC80 (unc-80 subunit of NALCN channel complex)
- OPN3 (opsin 3)
- MFAP3L (microfibril associated protein 3 like)
- TESK2 (testis associated actin remodelling kinase 2)
- GABRG2 (gamma-aminobutyric acid type A receptor subunit gamma2)
- WIZ (WIZ zinc finger)
- SYF2 (SYF2 pre-mRNA splicing factor)
- ALCAM (activated leukocyte cell adhesion molecule)
- USP47 (ubiquitin specific peptidase 47)
- MINDY2 (MINDY lysine 48 deubiquitinase 2)
- RPS6KA5 (ribosomal protein S6 kinase A5)
- LRWD1 (leucine rich repeats and WD repeat domain containing 1)
- GLG1 (golgi glycoprotein 1)
- RASAL2 (RAS protein activator like 2)
- ADGRL3 (adhesion G protein-coupled receptor L3)
- ZNF146 (zinc finger protein 146)
- PCLO (piccolo presynaptic cytomatrix protein)
- CPEB4 (cytoplasmic polyadenylation element binding protein 4)
- ZCCHC2 (zinc finger CCHC-type containing 2)
- KCTD16 (potassium channel tetramerization domain containing 16)
- TMEM255A (transmembrane protein 255A)
- C3orf70 (chromosome 3 open reading frame 70)
- CACNB2 (calcium voltage-gated channel auxiliary subunit beta 2)
- SOX6 (SRY-box transcription factor 6)
- FBXO28 (F-box protein 28)
- RFTN2 (raftlin family member 2)
- ERO1A (endoplasmic reticulum oxidoreductase 1 alpha)
- PHLDA2 (pleckstrin homology like domain family A member 2)
- XKR4 (XK related 4)
- LARP4 (La ribonucleoprotein 4)
- RNF169 (ring finger protein 169)
- EDN1 (endothelin 1)
- RFX6 (regulatory factor X6)
- NTNG1 (netrin G1)
- NEUROD6 (neuronal differentiation 6)
- CCDC85C (coiled-coil domain containing 85C)
- LIX1L (limb and CNS expressed 1 like)
- BHLHE41 (basic helix-loop-helix family member e41)
- PAFAH1B1 (platelet activating factor acetylhydrolase 1b regulatory subunit 1)
- ADCY9 (adenylate cyclase 9)
- PAPSS2 (3'-phosphoadenosine 5'-phosphosulfate synthase 2)
- SUSD6 (sushi domain containing 6)
- LRP11 (LDL receptor related protein 11)
- HCN1 (hyperpolarization activated cyclic nucleotide gated potassium channel 1)
- ARID4A (AT-rich interaction domain 4A)
- NWD2 (NACHT and WD repeat domain containing 2)
- TMEM38B (transmembrane protein 38B)
- LDLRAD4 (low density lipoprotein receptor class A domain containing 4)
- LNPEP (leucyl and cystinyl aminopeptidase)
- PCBP2 (poly(rC) binding protein 2)
- YTHDF1 (YTH N6-methyladenosine RNA binding protein F1)
- ATP2B4 (ATPase plasma membrane Ca2+ transporting 4)
- GULP1 (GULP PTB domain containing engulfment adaptor 1)
- NKD1 (NKD inhibitor of Wnt signaling pathway 1)
- SASH1 (SAM and SH3 domain containing 1)
- C3orf80 (chromosome 3 open reading frame 80)
- CACNA1G (calcium voltage-gated channel subunit alpha1 G)
- DCAF7 (DDB1 and CUL4 associated factor 7)
- DUSP11 (dual specificity phosphatase 11)
- PPARGC1B (PPARG coactivator 1 beta)
- PSPC1 (paraspeckle component 1)
- GRIP1 (glutamate receptor interacting protein 1)
- USP43 (ubiquitin specific peptidase 43)
- GNAQ (G protein subunit alpha q)
- NR2F1 (nuclear receptor subfamily 2 group F member 1)
- EXPH5 (exophilin 5)
- B3GNT9 (UDP-GlcNAc:betaGal beta-1,3-N-acetylglucosaminyltransferase 9)
- MMP16 (matrix metallopeptidase 16)
- BAG5 (BAG cochaperone 5)
- CDK12 (cyclin dependent kinase 12)
- KAT6A (lysine acetyltransferase 6A)
- CYRIB (CYFIP related Rac1 interactor B)
- ESRRG (estrogen related receptor gamma)
- CALB1 (calbindin 1)
- TNRC6B (trinucleotide repeat containing adaptor 6B)
- WNT3 (Wnt family member 3)
- HBEGF (heparin binding EGF like growth factor)
- KANSL1L (KAT8 regulatory NSL complex subunit 1 like)
- PTBP2 (polypyrimidine tract binding protein 2)
- COMMD3-BMI1 (COMMD3-BMI1 readthrough)
- LRRC40 (leucine rich repeat containing 40)
- NCOA1 (nuclear receptor coactivator 1)
- ZNF746 (zinc finger protein 746)
- SLC6A6 (solute carrier family 6 member 6)
- VEZF1 (vascular endothelial zinc finger 1)
- NFIB (nuclear factor I B)
- HHIP (hedgehog interacting protein)
- THSD7A (thrombospondin type 1 domain containing 7A)
- ZMYM2 (zinc finger MYM-type containing 2)
- WDR44 (WD repeat domain 44)
- ZSWIM6 (zinc finger SWIM-type containing 6)
- TENM3 (teneurin transmembrane protein 3)
- RP11-1055B8.7
- SLC25A37 (solute carrier family 25 member 37)
- CPEB3 (cytoplasmic polyadenylation element binding protein 3)
- FRY (FRY microtubule binding protein)
- PHC3 (polyhomeotic homolog 3)
- NETO2 (neuropilin and tolloid like 2)
- NEXMIF (neurite extension and migration factor)
- TGFBR3 (transforming growth factor beta receptor 3)
- PPEF1 (protein phosphatase with EF-hand domain 1)
- VLDLR (very low density lipoprotein receptor)
- ARFGEF2 (ARF guanine nucleotide exchange factor 2)
- RAVER2 (ribonucleoprotein, PTB binding 2)
- CAMK1D (calcium/calmodulin dependent protein kinase ID)
- CCDC186 (coiled-coil domain containing 186)
- POU2F1 (POU class 2 homeobox 1)
- RFFL (ring finger and FYVE like domain containing E3 ubiquitin protein ligase)
- RGS7BP (regulator of G protein signaling 7 binding protein)
- BMI1 (BMI1 proto-oncogene, polycomb ring finger)
- NR2F2 (nuclear receptor subfamily 2 group F member 2)
- EN2 (engrailed homeobox 2)
- ENSG00000267618
- SDC2 (syndecan 2)
- PRR12 (proline rich 12)
- HSDL1 (hydroxysteroid dehydrogenase like 1)
- ARID2 (AT-rich interaction domain 2)
- PROX1 (prospero homeobox 1)
- LIMCH1 (LIM and calponin homology domains 1)

microRNA family: miR-376c-3p
